Organism: Gallus gallus
Source: Gene Ontology annotations
Aspect: biological process
Evidence codes: IBA biological aspect of ancestor; IEA electronic annotation

Genes annotated directly (4):
- SLC1A3 (solute carrier family 1 member 3): involved in, IBA; IEA
- SLC1A1 (solute carrier family 1 member 1): involved in, IEA
- SLC1A4 (solute carrier family 1 member 4): involved in, IEA
- SLC1A2 (solute carrier family 1 member 2): involved in, IEA

GO term: L-aspartate import across plasma membrane
The directed movement of L-aspartate from outside of a cell, across the plasma membrane and into the cytosol.
Identifier: GO:0140009
Parent terms: is a L-aspartate transmembrane transport; is a amino acid import across plasma membrane
